TWIST1
Homo sapiens, miEAA, TransmiR Transcription factors precursor

microRNAs (21):
hsa-let-7i, hsa-mir-141, hsa-mir-199a-2, hsa-mir-429, hsa-mir-371a, hsa-mir-223, hsa-mir-181a-1, hsa-mir-200c, hsa-mir-200b, hsa-mir-181b-1, hsa-mir-372, hsa-mir-205, hsa-mir-371b, hsa-mir-10b, hsa-mir-3120, hsa-mir-192, hsa-mir-10a, hsa-mir-27a, hsa-mir-373, hsa-mir-200a, hsa-mir-214
